Organism: Caenorhabditis elegans
Source: WormEnrichr library Phenotypes WormBase 2018
Set type: genes associated with a phenotype

Genes (30):
apb-1, atg-13, atg-18, atg-3, atg-7, bec-1, ccz-1, ced-1, ced-5, chc-1, dyn-1, epg-5, epg-6, epn-1, lgg-1, mtm-1, ocrl-1, piki-1, rab-5, rab-7, rme-8, sand-1, T19E7.24, vps-11, vps-16,
vps-18, vps-34, vps-39, W03C9.5, Y41G9A.5

Gene set: phagosome maturation defective WBPhenotype:0001846
